Organism: Homo sapiens
Source: Probes & Drugs

Targets (5):
- FFP: biochemical pActivity 4.1
- GPR12 (G protein-coupled receptor 12): agonist; biochemical pActivity 7.34
- KMT2A (lysine methyltransferase 2A): biochemical pActivity 4.4
- MEN1 (menin 1): biochemical pActivity 4.4
- S1PR1 (sphingosine-1-phosphate receptor 1): cellular pActivity 6.32

Compound: sphingosylphosphorylcholine
